mrna export from nucleus
Homo sapiens, Harmonizome dataset GO Biological Process Annotations 2015

The directed movement of mRNA from the nucleus to the cytoplasm. (Gene Ontology, GO_0006406)

Link: http://amigo.geneontology.org/amigo/term/GO:0006406
Set type: biological process

Genes (68):
DHX38, SRSF11, NXF5, EIF5A, POLDIP3, DDX39B, SRSF7, ALYREF, DDX25, CHTOP, U2AF2, UPF2, THOC2, CPSF1, NUP107, SMG6, UPF3B, TPR, HHEX, MAGOH, RAE1, NUP133, THOC5, AGFG1, ZC3H11A,
THOC7, SMG1, EIF4E, GLE1, NCBP2, SRSF6, UPF1, ALKBH5, THOC1, THOC3, RNPS1, FYTTD1, NXF1, RBM8A, CPSF2, SLBP, DDX39A, SRSF1, SRSF2, SRSF4, CDC40, SRSF10, BUD13, SRSF9, ZC3H3,
SMG7, NUP214, NUP93, POLR2D, SMG5, PABPN1, THOC6, NCBP1, SRSF5, DDX19B, NXF3, SRSF3, CPSF3, SARNP, NUP155, SRRM1, ENY2, NUP160
